Organism: Homo sapiens
Source: miEAA, miRTarBase mature

microRNAs (12):
hsa-miR-101-3p hsa-miR-141-5p hsa-miR-155-5p hsa-miR-16-5p hsa-miR-21-5p hsa-miR-26b-5p hsa-miR-324-3p hsa-miR-3692-3p hsa-miR-3945 hsa-miR-4253 hsa-miR-6862-5p hsa-miR-92a-3p

microRNA set: SACM1L
